Organism: Homo sapiens
Source: Enrichr library ENCODE Histone Modifications 2015
Set type: genes marked by a histone modification in a cell type, from ChIP-seq
Resource: http://genome.ucsc.edu/ENCODE/downloads.html

Genes (2000):
AACS, AAMP, AARS2, AARSD1, AATF, ABCA1, ABCA7, ABCC3, ABCD1, ABCD3, ABHD11, ABHD14A, ABHD14A-ACY1, ABLIM2, ABT1, ACAN, ACAP3, ACAT2, ACBD4, ACER2, ACER3, ACHE, ACO2, ACOT6, ACP4,
ACTA1, ACTL10, ACTR5, ACVR1C, ADAM1A, ADAMTS15, ADAMTS17, ADAMTS18, ADAMTS20, ADCK5, ADCY2, ADCYAP1, ADGRB1, ADGRD2, ADGRG3, ADGRG5, ADM, ADPGK, ADPRS, ADRA1B, ADRA2C, ADRB1, ADRB3, AFTPH, AHSA1,
AJM1, AKAIN1, AKIRIN2-AS1, ALDH5A1, ALG12, ALG2, ALKBH1, ALKBH5, ALX3, AMER2, ANAPC16, ANG, ANGPTL2, ANKDD1A, ANKFY1, ANKRD13A, ANKRD2, ANKRD28, ANKRD30BL, ANKRD34C, ANKRD37, ANKRD42, ANKRD49, ANTKMT, ANTXRL,
ANXA2R, AP1G1, AP3S1, AP4B1, APBA1, APBA2, APC2, APEX1, APPBP2, AQP1, AQP11, AQP3, AR, ARCN1, AREL1, ARF1, ARHGAP24, ARHGAP4, ARHGAP5-AS1, ARHGEF18, ARHGEF26, ARHGEF37, ARHGEF38, ARID5A, ARIH1,
ARL1, ARL10, ARMH4, ARPC5L, ARSA, ARX, ASCC1, ASCL1, ASIC1, ASIC4, ASL, ASPHD2, ATAD3B, ATCAY, ATF1, ATG12, ATG2A, ATG4B, ATG4D, ATN1, ATP13A2, ATP2C2, ATP5F1B, ATP5F1C, ATP5IF1,
ATP5MG, ATP5PB, ATP5PO, ATP6V0A1, ATP6V0D1, ATP6V1E1, ATP8A2, ATP8B1, ATP8B2, ATPAF2, ATXN8OS, AURKAIP1, AVIL, B3GAT2, B3GNT8, BACE1-AS, BAIAP2L2, BANP, BARX2, BBS5, BCAP31, BCAT2, BCCIP, BCKDHB, BCL9L,
BEAN1, BHLHE23, BICDL1, BLVRB, BMERB1, BMI1, BNC1, BOLA3, BRAF, BRD4, BRD8, BRF1, BRICD5, BSND, BSX, BTF3L4, C10orf95, C12orf60, C12orf75, C19orf47, C19orf53, C1QC, C20orf141, C2CD3, C2CD4B,
C8orf44, C8orf44-SGK3, C8orf76, C9orf43, CAB39, CACNA2D2, CACNG7, CADM4, CALR, CALY, CAMK2B, CAMK2N2, CAMLG, CAPN15, CAPN7, CARD19, CARTPT, CASKIN2, CATSPERZ, CAVIN1, CAVIN4, CBR1, CBR3, CBX5, CBY1,
CCDC102A, CCDC107, CCDC12, CCDC18, CCDC28A, CCDC85A, CCKBR, CCNA1, CCNF, CCNK, CCT2, CCT6A2P, CD151, CD24, CD47, CD7, CD70, CDC20B, CDC26, CDC27, CDC37, CDC42BPB, CDC50A, CDCA3, CDCA5,
CDH1, CDH15, CDH6, CDK16, CDKN1C, CDX2, CELF4, CELSR2, CENATAC, CEND1, CENPN, CENPU, CENPW, CEP350, CEP57, CEP72, CER1, CES2, CFAP126, CFAP157, CFAP276, CFAP299, CGNL1, CGRRF1, CHAC1,
CHAF1A, CHAMP1, CHAT, CHCHD3, CHKA, CHMP1B, CHRM5, CHRNG, CHST1, CHST9, CHTF18, CIAO2B, CIART, CIDEA, CILP, CIRBP, CIRBP-AS1, CIRSR, CKAP2, CLDN11, CLDN9, CLEC14A, CLHC1, CLK2, CLP1,
CLSTN2, CLSTN3, CLXN, CMC2, CNGA3, CNIH3, CNN1, CNOT8, CNPPD1, CNPY1, CNPY4, CNTN2, CNTN4, CNTNAP2, CNTROB, COBLL1, COG3, COG7, COL12A1, COL27A1, COL5A3, COPB2, COPS5, COPS7B, COQ2,
COQ4, COX14, COX6A1, COX6C, COXFA4L3, CPED1, CPNE3, CPNE4, CPNE6, CPT1A, CPT1B, CRACDL, CRACR2B, CRB3, CRELD2, CRHBP, CRIPT, CRISPLD2, CRK, CRLF1, CRMA, CRNDE, CRTAP, CRYBB2, CRYBG1,
CRYL1, CRYM, CSF1R, CSF2RA, CSF2RB, CSMD3, CSNK1G1, CTDNEP1, CTNNBIP1, CTXN1, CTXN2, CUL4A, CWC25, CXCL12, CXCL14, CYB5R2, CYB5R3, CYBA, CYCS, CYFIP2, CYP1B1, CYP24A1, CYP2J2, CYSRT1, DACT1,
DACT2, DACT3, DAPK3, DBH, DBP, DCAF10, DCAF15, DCHS2, DCLRE1B, DDA1, DDAH1, DDIT3, DDX19A, DDX23, DDX51, DENND4B, DENND6B, DEPDC7, DESI1, DFFA, DGAT2, DGKE, DGKG, DHCR7, DHH,
DHRS1, DHX29, DIAPH1, DISC1, DKK1, DKK2, DLD, DLG3, DLST, DMRTA2, DNAAF2, DNAH10, DNAJA1, DNAJC11, DNAJC18, DNAJC3, DNMT1, DNMT3A, DNTTIP2, DOC2A, DOCK10, DOCK11, DOK1, DOP1B, DRD1,
DRD2, DRD4, DRD5, DSCAML1, DUSP6, DVL2, DYM, DYRK1B, E2F6, EBF1, EBF2, EBF3, ECEL1P2, ECT2, EDEM3, EDF1, EDIL3, EEF1A1, EEF1G, EFL1, EFNB1, EFR3A, EFS, EGFLAM, EI24,
EID1, EIF2A, EIF2AK2, EIF3G, EIF4EBP3, EIF5A2, EIF5B, ELAPOR1, ELAVL3, ELF3, ELOC, ELOF1, ELOVL3, EMX2, ENTPD2, ENTPD4, EOMES, EPHA5, EPHB6, EPM2AIP1, EPS15L1, ERBB4, ERLIN2, ERVFRD-1, ETV3,
EXOC3L2, EXOSC7, F11R, F13A1, FAM110D, FAM163B, FAM168B, FAM184B, FAM76B, FAM78A, FAM89B, FANK1, FAR1, FARSA, FASTKD5, FAT4, FAU, FBLL1, FBP1, FBXL19, FBXL3, FBXO21, FBXO22, FBXO32, FBXO44,
FBXO46, FBXW5, FCF1, FDX1, FEN1, FERD3L, FERMT3, FEZF1, FGF10, FGF11, FGF20, FGF3, FGF5, FGF9, FGFR3, FGFRL1, FIBP, FIS1, FITM2, FLJ35024, FLJ36777, FLJ45983, FLVCR2, FNBP4, FNDC1,
FNDC5, FOS, FOSB, FOXB1, FOXE1, FOXG1, FOXI2, FOXN4, FOXP2, FPGS, FREM3, FRMD3, FRMD4B, FRMPD1, FSCN1, FTH1, FTL, FTO, FZD10, FZD5, FZD8, FZR1, G6PD, GAB2, GAB3,
GABARAPL1, GABARAPL2, GABPB1-IT1, GABRA4, GABRQ, GAD1, GAD2, GADD45B, GALNS, GALNT17, GALR2, GANAB, GARIN1A, GAS7, GBF1, GCAT, GCC1, GCDH, GDAP2, GDE1, GFER, GFOD1, GFRA1, GGN, GHRLOS,
GHSR, GID4, GINS4, GIPR, GJA3, GJB2, GJD2, GLB1, GLE1, GLIPR2, GLIS2, GLIS3, GLRX5, GLT1D1, GLTPD2, GMNC, GNA11, GNAI3, GNAS-AS1, GNG13, GNRH2, GOLGA7B, GOLGB1, GPAA1, GPAT3,
GPBAR1, GPR101, GPR12, GPR137C, GPR153, GPR157, GPR158, GPR37, GPR6, GPR88, GPS2, GREB1, GRIA2, GRID1, GRIK2, GRIK5, GRIN2A, GRIN2C, GRK5, GRK6, GRM7, GSPT2, GSX2, GTF3C2, GTPBP6,
GUCY1A1, GUCY2C, GXYLT1, GZMM, H1-0, H2AC11, H2AC15, H2AC17, H2AC20, H2AC6, H2AC7, H2AC8, H2BC11, H2BC15, H2BC17, H2BC21, H2BC4, H2BC5, H2BC8, H2BC9, H3-3B, H3C10, H3C4, H3C8, H4C12,
H4C16, H4C2, H4C5, H4C9, HABP4, HASPIN, HAUS6, HAUS8, HBA1, HCFC1R1, HCG18, HCK, HDAC3, HECTD2, HERC1, HERC3, HES1, HES4, HEY2, HHIP, HIC1, HIGD1A, HINFP, HIVEP3, HMBS,
HNRNPA1, HNRNPA1P10, HNRNPUL2, HNRNPUL2-BSCL2, HOOK2, HOXC13, HOXD8, HPCAL4, HPD, HPDL, HRH3, HRK, HS3ST2, HS3ST3B1, HS3ST6, HS6ST3, HSBP1, HSD3B7, HSDL2, HSH2D, HSPA14, HSPA5, HTATSF1, HTR6, ICAM4,
ID1, ID2, IDO1, IFNAR2, IFT20, IGFBP2, IGSF21, IGSF22, IHH, IK, IKZF1, IL10RB, IL17D, IL17RD, IL1RAP, ILDR2, ILKAP, IMP3, IMP4, IMPA2, ING3, INHBB, INHBE, INO80C, INPP4B,
INPP5A, INPP5F, INSR, INSYN2A, IPO4, IQCB1, IQCN, IQSEC1, IRS1, IRX1, IRX3, ISG20, ISL2, ISY1, ISY1-RAB43, ITCH, ITGA11, ITGA4, ITGA8, ITGB1BP2, ITM2B, ITPRIP, JCAD, JMJD7, JMJD7-PLA2G4B,
JPT2, JUND, KANK2, KANSL2, KARS1, KAT7, KAT8, KAZALD1, KBTBD8, KCNA1, KCNA4, KCNA5, KCNB1, KCNC1, KCND3, KCNF1, KCNH3, KCNH4, KCNH8, KCNK3, KCNK9, KCNQ1DN, KCNS2, KCNS3, KCNV1,
KCTD10, KCTD9, KDM8, KIAA0319L, KIAA1217, KIF20A, KIF2C, KIN, KIRREL3, KL, KLC3, KLF10, KLF3-AS1, KLF4, KLF5, KLF6, KLHDC10, KLHL1, KLHL14, KLHL20, KLHL28, KNTC1, KPNA6, KRABD5, KRCC1,
KRTAP20-1, KRTCAP3, L1CAM, LAMB1, LAMP5, LBX1, LBX1-AS1, LCN9, LDLRAP1, LEF1, LENG1, LENG8, LGI3, LHFPL3, LHFPL7, LHX5, LHX9, LIF, LIG1, LIMD2, LIN54, LINC00102, LINC00229, LINC00235, LINC00311,
LINC00339, LINC00473, LINC00475, LINC01551, LINC02381, LINC02716, LINC02878, LIPG, LITATS1, LLGL2, LMF1, LMO1, LMX1A, LOC100009676, LOC100128071, LOC100128811, LOC100128977, LOC100129250, LOC100129387, LOC100129518, LOC100130148, LOC100130581, LOC100130872, LOC100130880, LOC100130899,
LOC100131096, LOC100132891, LOC100144602, LOC100190940, LOC100286938, LOC100287559, LOC100287944, LOC100288432, LOC100289230, LOC100499489, LOC100505648, LOC100505826, LOC100506046, LOC100506083, LOC100506190, LOC100506195, LOC100506233, LOC100506409, LOC100506757, LOC100506801, LOC100506804, LOC100506888, LOC100506939, LOC100507050, LOC100507064,
LOC100507173, LOC100507250, LOC100507299, LOC100507410, LOC100507462, LOC100652739, LOC145474, LOC149950, LOC283335, LOC284801, LOC285768, LOC286002, LOC387723, LOC392232, LOC401588, LOC401980, LOC440131, LOC440461, LOC440925, LOC441177, LOC641367, LOC641518, LOC643923, LOC646471, LOC646576,
LOC646851, LOC653160, LOC729911, LRATD1, LRFN3, LRIT2, LRP2, LRP4, LRPPRC, LRRC24, LRRC38, LRRC8C, LRRC8C-DT, LRRC8D, LRRC8E, LRRTM1, LRRTM2, LRSAM1, LRTOMT, LSMEM1, LTN1, LTO1, LURAP1, LYPD1, MAB21L1,
MAB21L2, MAN2B2, MAN2C1, MANF, MAP2K2, MAP3K10, MAP3K12, MAP3K14, MAP3K5, MAP3K8, MAP3K9, MAP6, MAPK6, MAPKAPK5, MAPKAPK5-AS1, MAPRE2, MAST1, MATCAP1, MAZ, MBD5, MCF2L, MCF2L-AS1, MCIDAS, MCMBP, MCOLN3,
MCRIP1, MCTS2, MDN1, MEAF6, MED11, MED8, MEF2A, MEF2B, MEIS1, MEOX2, METTL5, METTL9, MFAP3L, MFAP4, MGC16025, MICAL2, MICU3, MIGA2, MIR1-1HG, MIR101-1, MIR101-2, MIR105-1, MIR106A, MIR1178, MIR1179,
MIR1181, MIR1182, MIR1231, MIR1248, MIR1251, MIR1253, MIR1257, MIR128-2, MIR1280, MIR1304, MIR135B, MIR139, MIR140, MIR144, MIR148B, MIR181B2, MIR181C, MIR184, MIR18B, MIR193A, MIR19B2, MIR20B, MIR22HG, MIR26A2, MIR302A,
MIR302B, MIR302C, MIR302D, MIR30E, MIR3169, MIR3183, MIR31HG, MIR3614, MIR363, MIR3648-1, MIR3655, MIR3656, MIR367, MIR3671, MIR3676, MIR3687, MIR375, MIR3925, MIR3939, MIR3973, MIR3978, MIR4253, MIR4281, MIR4285, MIR4312,
MIR4426, MIR4434, MIR4461, MIR4479, MIR4492, MIR449C, MIR4513, MIR4517, MIR451A, MIR451B, MIR4521, MIR4540, MIR4634, MIR4635, MIR4646, MIR4657, MIR4658, MIR4667, MIR4676, MIR4680, MIR4683, MIR4687, MIR4689, MIR4706, MIR4708,
MIR4727, MIR4729, MIR4730, MIR4732, MIR4746, MIR4747, MIR4766, MIR4774, MIR500A, MIR548J, MIR570, MIR601, MIR611, MIR624, MIR638, MIR641, MIR647, MIR648, MIR663A, MIR663B, MIR664A, MIR7-3HG, MIR708, MIR767, MIR92A2,
MIR935, MIR937, MIRLET7A1, MIRLET7G, MITD1, MITF, MLH1, MLLT10P1, MLNR, MMP28, MNMIP1, MNT, MOB1B, MON2, MPC1, MPP1, MPST, MPV17L2, MRE11, MRPL28, MRPL30, MRPL32, MRPL49, MRPS12, MRPS7,
MRTFA, MT1JP, MTA2, MTERF4, MTFR1, MTHFD1, MTHFD2, MTMR14, MTMR7, MUC12, MYCN, MYCNOS, MYF6, MYH11, MYL12B, MYO16, MYOD1, MYRF-AS1, MYRIP, NAA15, NAA16, NAGS, NANS, NARF, NAT14,
NCAM1, NCAM2, NCDN, NCF4, NCOA5, NCOR1, NCR3LG1, NDST2, NDUFA1, NDUFA2, NDUFAF8, NDUFB9, NDUFC1, NDUFC2, NDUFC2-KCTD14, NECAP1, NEFM, NELL1, NEMP1, NEUROD1, NEUROG2, NEUROG3, NFAM1, NFATC2, NFIC,
NFIX, NFKB2, NGDN, NHSL1-AS1, NIFK, NIM1K, NIPAL4, NIT1, NKAIN3, NKD1, NKIRAS1, NKX1-2, NKX2-6, NKX3-1, NKX6-2, NKX6-3, NLGN2, NLGN3, NMB, NMRK1, NOC2L, NOC4L, NOLC1, NOP9, NPAS4,
NPBWR1, NPLOC4, NPM2, NPNT, NPPC, NPR3, NPY4R, NR1D1, NR1H2, NR3C2, NR4A3, NRARP, NRN1L, NSG2, NTMT2, NTN1, NTN3, NTRK2, NTSR1, NUMA1, NUP107, NUP210, NUP210P1, NUP214, NUP85,
OAZ1, OBP2B, OLIG3, ONECUT2, OPRM1, OR52W1, ORC1, ORC2, ORC6, OSGEP, OSR2, OSTF1, OSTM1, OTOP3, OTP, OXTR, P2RY11, P4HA3, PABIR1, PACS1, PAG1, PAX5, PAX9, PBX4, PCA3,
PCDH1, PCDH17, PCDH8, PCDHGC4, PCID2, PCNX2, PCNX3, PCYOX1, PCYT1A, PDE1B, PDE4B, PDE8B, PDGFC, PDGFRA, PDXDC1, PENK, PET100, PEX13, PEX16, PEX19, PEX6, PFDN2, PGBD5, PGP, PGS1,
PHAX, PHF20L1, PHOX2A, PHTF2, PHYHIPL, PI4K2A, PIAS2, PIERCE1, PIEZO2, PIGF, PIGM, PIGY, PIGZ, PIK3IP1, PIMREG, PITX3, PJA2, PKMYT1, PLAGL1, PLCD3, PLCL1, PLD3, PLEKHA3, PLEKHA8, PLEKHG4,
PLEKHG5, PLEKHH3, PLK5, PLPBP, PLPP4, PLRG1, PLS3, PM20D2, PMM2, PMS2P3, PNKD, PNN, PNPLA5, PODNL1, POLA1, POLD3, POLDIP3, POLE3, POLR1B, POLR2B, POLR2G, POLR3A, POLR3K, POP4, POU3F2,
POU4F3, PP12613, PPARD, PPARG, PPCDC, PPDPF, PPFIBP2, PPID, PPIH, PPM1H, PPM1K, PPP1CA, PPP1R12B, PPP1R14B, PPP1R3D, PPP1R3G, PPP1R7, PPP2R1B, PPP2R2C, PPP4R3B, PPP6C, PQBP1, PRDM16, PRDX2, PRKCE,
PRKCH, PRKD1, PRKD3, PRLHR, PRMT8, PRPF31, PRPF38A, PRPF4, PRPH, PRPS2, PRRT3, PRRX1, PRSS53, PRUNE2, PSD, PSEN1, PSKH1, PSMA2, PSMD12, PSMD5, PSMD6, PSMD9, PSME3IP1, PSME4, PSTPIP2,
PTCH1, PTCHD1, PTGER1, PTGER2, PTGER4, PTH2, PTHLH, PTPN23, PTPN6, PTPRA, PTPRCAP, PTPRN2, PTPRO, PTPRU, PURA, PUS10, PVALEF, PVRIG, PYGM, PYY, QSOX1, RAB27A, RAB30, RAB37, RAB3D,
RAB40B, RAB41, RAB5IF, RABEP1, RABGAP1, RAD51, RALGAPB, RAMP1, RAN, RAPGEF6, RASD2, RASEF, RASGEF1B, RASGEF1C, RASGRP1, RAVER1, RBBP5, RBM20, RBM26, RBM26-AS1, RBM6, RBM8A, RBMX, RBMY3AP, RBP4,
RBP5, RBSN, RCL1, RDH5, REEP4, RELL2, RELN, RELT, RETREG2, RETREG3, REXO1, RFC1, RFPL2, RGS10, RHBDF2, RHOD, RHOV, RIC8B, RIMS2, RIMS4, RIPOR1, RMND5B, RMRP, RNASE4, RNASEH2A,
RNF113A, RNF114, RNF125, RNF138P1, RNF152, RNF168, RNF181, RNF31, RNF4, RNF44, RNU12, ROCK1P1, RPGRIP1L, RPL10, RPL12, RPL14, RPL19, RPL24, RPL27, RPL4, RPL41, RPL8, RPLP2, RPP14, RPP30,
RPRM, RPS10, RPS10-NUDT3, RPS13, RPS20, RPS25, RPS3A, RPS5, RPS6KA1, RPS7, RPUSD1, RPUSD2, RPUSD4, RRAGC, RRP12, RSPH1, RSPH9, RSPO1, RSPO3, RSPRY1, RTBDN, RTF1, RTL6, RUNDC1, RUNDC3B,
RUSC1-AS1, RYR2, S100P, SAE1, SAMD11, SAMD8, SAP130, SAP18, SAP30L-AS1, SARM1, SARS2, SART1, SART3, SASH1, SAXO2, SAXO4, SBNO1, SC5D, SCAF1, SCAMP2, SCARNA13, SCARNA18, SCG5, SCGN, SCN1B,
SCNN1G, SCRN3, SCRT1, SDHAF1, SDHD, SEC14L5, SEC24A, SEC61B, SECTM1, SELENOS, SEMA4G, SEMA6B, SENP2, SENP8, SEPHS2, SERINC4, SERP1, SERTAD3, SERTAD4-AS1, SERTM1, SESN1, SET, SETD7, SETX, SEZ6L,
SF3B5, SFRP4, SFSWAP, SFTA3, SFTPB, SGMS2, SGTA, SH2D5, SH3BGR, SH3BGRL3, SH3KBP1, SH3PXD2A, SHANK3, SHBG, SHF, SHISA2, SHISA3, SHOX, SIPA1L3, SIRAL1, SIRPA, SIRT7, SIX5, SIX6, SLBP,
SLC10A3, SLC16A10, SLC16A6, SLC17A7, SLC18A3, SLC22A4, SLC25A3, SLC25A33, SLC25A34, SLC25A39, SLC25A44, SLC25A5-AS1, SLC26A4, SLC26A5, SLC2A3, SLC30A1, SLC30A2, SLC30A3, SLC30A4, SLC30A5, SLC33A1, SLC35A2, SLC35E4, SLC35F4, SLC35H1,
SLC38A6, SLC40A1, SLC45A3, SLC45A4, SLC4A8, SLC60A2, SLC6A1, SLC6A17, SLC6A2, SLC6A20, SLC6A3, SLC6A4, SLC6A5, SLC7A10, SLC7A8, SLC9A3-OT1, SLCO5A1, SLEAR, SLF2, SLFN11, SLFN5, SLIRP, SLIT1, SLMAP, SLTM,
SLX4, SMARCB1, SMC3, SMC5, SMG5, SMIM29, SMU1, SMYD2, SNAPC5, SNHG10, SNHG12, SNHG6, SNHG8, SNORA16A, SNORA17A, SNORA17B, SNORA18, SNORA19, SNORA24, SNORA29, SNORA30, SNORA33, SNORA36B, SNORA37, SNORA3A,
SNORA3B, SNORA4, SNORA44, SNORA52, SNORA5A, SNORA5C, SNORA61, SNORA62, SNORA63, SNORA68, SNORA70, SNORA70B, SNORA71A, SNORA81, SNORA9, SNORD10, SNORD100, SNORD105B, SNORD111, SNORD111B, SNORD116-23, SNORD11B, SNORD127, SNORD138, SNORD18C,
SNORD19, SNORD1A, SNORD1B, SNORD1C, SNORD21, SNORD32A, SNORD33, SNORD38A, SNORD38B, SNORD46, SNORD5, SNORD52, SNORD54, SNORD56, SNORD56B, SNORD57, SNORD58C, SNORD59A, SNORD59B, SNORD61, SNORD62A, SNORD62B, SNORD73A, SNORD8, SNORD83A,
SNORD83B, SNORD86, SNORD87, SNORD88A, SNORD88B, SNORD9, SNORD91A, SNORD91B, SNORD97, SNORD99, SNRNP25, SNRPB2, SNRPG, SNX25, SNX32, SNX33, SOD2, SORT1, SOWAHA, SOX21, SOX7, SOX8, SOX9, SP5, SP9,
SPAG1, SPAG6, SPAG9, SPATA2, SPATA2L, SPCS3, SPECC1L, SPEF1, SPINK7, SPOCK2, SPON1, SPON2, SPRING1, SPTBN4, SPTSSA, SRPK2, SRXN1, SSC5D, SSH1, SSR2, SST, SSTR2, ST3GAL1, ST3GAL2, ST8SIA4,
STARD9, STBD1, STIP1, STK17B, STK32B, STK4, STK40, STMN2, STMN4, STOML2, STUM, STX16, STX16-NPEPL1, STX4, STX5, SUMF2, SUMO1P3, SUSD5, SVEP1, SYAP1, SYF2, SYNDIG1L, SYPL2, SYS1, SYS1-DBNDD2,
SYT15, SYT5, SZT2, TAB3, TACR1, TADA1, TAF10, TAF1C, TAF3, TAF5L, TAF6, TAOK1, TARBP2, TARDBP, TATDN1, TBC1D20, TBC1D25, TBCC, TBX21, TBX3, TBXT, TCEA1, TCEA3, TEAD4, TECPR1,
TEDC2, TEKTIP1, TEPSIN, TERF2IP, TES, TESK2, TET2, TEX26, TEX261, TFG, TFPT, TGFB1, TGFBI, TGIF2-RAB5IF, THAP4, THEMIS2, THOC6, THOP1, THSD4, TICRR, TIGD6, TIMM8A, TIMM8B, TINF2, TM7SF2,
TM9SF3, TM9SF4, TMC4, TMED10, TMED11P, TMED5, TMEM109, TMEM121, TMEM132C, TMEM150A, TMEM18, TMEM183A, TMEM183BP, TMEM184B, TMEM186, TMEM198, TMEM201, TMEM215, TMEM230, TMEM248, TMEM258, TMEM260, TMEM50B, TMEM60, TMEM63C,
TMEM70, TMEM95, TMPPE, TMPRSS3, TMPRSS6, TNC, TNFAIP1, TNFAIP2, TNFRSF13C, TNK2, TNR, TOB2P1, TOGARAM1, TOM1, TOMM34, TOMM40, TOPORS, TOX2, TRABD, TRAF2, TRAFD1, TRAPPC1, TRAPPC2L, TRAPPC4, TRAPPC8,
TRIL, TRIM67, TRIM7, TRIR, TRMT10C, TRMT5, TRUB2, TSEN54, TSHZ3, TSSK3, TST, TTBK2, TTC13, TTC9C, TTLL7, TTTY13, TTTY15, TUBA1B, TUBB2A, TUBB2B, TUBG1, TUBGCP2, TUBGCP4, TUBGCP6, TWSG1,
TXLNGY, TXNDC16, UBA2, UBA3, UBA52, UBAP2, UBC, UBE2C, UBE2F, UBE2F-SCLY, UBE2H, UBE2J2, UBE2O, UBE2Q1, UBL4B, UBL5, UBOX5, UCP1, UEVLD, UIMC1, ULBP1, UNC119, UNC13B, UNC13D, UNC5C,
UPF3A, UQCR10, UQCRBP1, UQCRQ, UROS, USP14, USP16, USP38, USP39, USP48, USP54, UTP3, UTS2B, VAMP1, VAMP2, VCL, VCPIP1, VDR, VIPAS39, VKORC1, VLDLR, VMA22, VPS13A, VPS35, VSTM2A,
VSX1, VTI1B, VWA3B, WBP11, WBP1L, WDR3, WDR45B, WDR5, WDR74, WDR77, WNK4, WNT10B, WNT2, WNT3A, WNT7A, WNT7B, WNT8A, WRN, WSB2, WSCD2, WWC3, XAB2, XBP1, XKR4, XRCC6,
XRN1, XRN2, YAF2, YJEFN3, YY2, ZACN, ZAR1, ZBED4, ZBTB11, ZBTB18, ZBTB3, ZBTB7C, ZC2HC1A, ZC3H10, ZC3H12A, ZC3H3, ZCCHC18, ZDHHC3, ZDHHC7, ZDHHC8BP, ZEB1-AS1, ZFAS1, ZFP14, ZFPL1, ZFPM2,
ZFY, ZHX1, ZHX1-C8orf76, ZIC1, ZIC3, ZMAT4, ZMYM5, ZMYND10, ZNF12, ZNF14, ZNF184, ZNF195, ZNF211, ZNF213, ZNF252P, ZNF252P-AS1, ZNF256, ZNF26, ZNF264, ZNF274, ZNF304, ZNF34, ZNF343, ZNF394, ZNF415,
ZNF423, ZNF436, ZNF436-AS1, ZNF483, ZNF511, ZNF552, ZNF575, ZNF592, ZNF607, ZNF638, ZNF674, ZNF701, ZNF766, ZNF771, ZNF775, ZNF784, ZNF804B, ZNF814, ZNF841, ZNF862, ZNF865, ZNFX1, ZSCAN10, ZSCAN29, ZWILCH

Set: H4K20me1 H1-hESC hg19
